Organism: Homo sapiens
Source: DSigDB
Evidence: text mining of abstracts

Genes named with it (1):
- CYP2C8 (cytochrome P450 family 2 subfamily C member 8): PMID 22048645, 22048645, 23959307, 23959307, 23959307

Compound: fenbendazole
